# RL952

Organism: Homo sapiens
Source: Harmonizome dataset DepMap CRISPR Gene Dependency
Set type: cell line
Association: gene-cell line associations by sensitivity of cell line to gene knockdown
Measurement: relative cell proliferation

Genes (227):
RRAGB, ADAP1, GIMAP5, KLF4, ZNF596, CCDC102A, GPD1L, VGLL1, GML, H2BC7, SCRIB, OR5V1, ANHX, ZNF891, TNIP1, UPK3A, PEAK1, HDAC1, SENP2, OR5AU1, ARID1B, WRN, EIF2A, RAD50, AIMP2,
PM20D1, ZNF696, HRAS, ASF1B, MAGIX, LRRC14, DMAC2, ZNF251, SNX17, ZNF10, RAB3GAP2, OR6C68, IL9R, GPATCH8, MRPL52, NRBP2, OR2AG2, CKAP2, OR4C6, PCYT2, BLM, MIDEAS, ORC2, FOSL2, WFDC11,
TP63, MYO1B, PDE6G, ECSIT, MAGEH1, SLC6A7, PSD4, MRPS33, ZBTB43, RBFA, ZNF623, ARF5, ARL10, NDUFA3, STEEP1, RFTN1, RAB3GAP1, CEP350, EMB, PDZD8, ERV3-1, DNASE1L2, H2BC14, HBS1L, RTN3,
CATSPERQ, RNF25, ZC3H3, TFB1M, OR5K3, PDPR, H4C9, HIBCH, NFATC2IP, RMND1, OR11A1, DCP2, ALDOC, MAF1, RBM18, ZNF26, PAK2, OR10A4, SMAD6, OR11H6, NDUFA9, NDUFS7, CIRBP, ERCC6L, CEP152,
ZNF140, UVRAG, SHC1, KRTAP10-3, HOMER2, RSPH6A, DHX35, GATB, NDUFB5, ZSCAN22, COG5, TIMM17A, GFM2, OR1A2, ZNF320, CHMP1A, NGRN, FASTKD5, CD151, MZF1, OR11H4, CEMP1, ZMYND11, ARF6, RMI2,
BPNT1, ANAPC7, TMEM126B, RHPN1, NARS2, PDSS1, COG7, TCEAL5, CHRNA5, PLEKHG4, NCOR1, ATM, ABHD11, EVPL, HSP90AB1, C14orf119, NSMCE4A, PDE12, NDUFA10, CDC25B, NRDC, TMEM242, SLIRP, RNFT1, H2AC1,
VMA21, MRPS17, MRRF, ENKUR, RTN4IP1, GATC, CBX1, CKAP2L, ELF2, STIP1, CCDC69, PTAR1, ATAD2B, TSPAN32, H2BC3, CEP55, NEDD9, COQ5, PPARGC1B, GOT2, TIAL1, RSF1, MARCHF6, NDUFA1, SPINK7,
TRUB2, COL17A1, OR8S1, TUBB2B, CNTNAP3, TRIR, PDS5A, AURKAIP1, TAX1BP3, DDR1, GTPBP10, SRD5A3, ST3GAL6, OGFOD1, RAET1L, FASN, G6PD, CYB5B, MRPL44, STRIP1, H4C5, YAP1, RSU1, ARMCX6, NDUFB2,
ZIM2, NDUFS3, WDR93, KMT2A, INPP5K, GPR180, POT1, TMEM276, DDX1, KLHL12, ZP3, NAPRT, TRIM49B, TPGS1, COA4, GLG1, PYCR3, SCO2, PLEC, C1QTNF9B, MRPS2, TNPO1, TMEM41B, NDUFA13, COL3A1,
CXCL1, ANKRD49

Link: https://depmap.org/portal/cell_line/ACH-000965
